Gene list: Gestational trophoblastic neoplasm
Species: Homo sapiens
Database: Enrichr library Jensen DISEASES
Set type: genes associated with a disease
Resource: http://diseases.jensenlab.org/

Genes (20):
- ARFGAP2 (ARF GTPase activating protein 2)
- CNMD (chondromodulin)
- CSH1 (chorionic somatomammotropin hormone 1)
- CSH2 (chorionic somatomammotropin hormone 2)
- ERV3-1 (endogenous retrovirus group 3 member 1, envelope)
- HSA-MIR-1185-5P
- HSA-MIR-1283
- HSA-MIR-517B-3P
- HYMAI (hydatidiform mole associated and imprinted)
- KHDC3L (KH domain containing 3 like, subcortical maternal complex member)
- MIR1323 (microRNA 1323)
- NLRP2 (NLR family pyrin domain containing 2)
- NLRP5 (NLR family pyrin domain containing 5)
- NLRP7 (NLR family pyrin domain containing 7)
- PAM (peptidylglycine alpha-amidating monooxygenase)
- PLEKHH1 (pleckstrin homology, MyTH4 and FERM domain containing H1)
- PSG1 (pregnancy specific beta-1-glycoprotein 1)
- PSG5 (pregnancy specific beta-1-glycoprotein 5)
- ZC2HC1B (zinc finger C2HC-type containing 1B)
- ZNF93 (zinc finger protein 93)
